# ribonuclease P activity

Organism: Homo sapiens
Source: Harmonizome dataset GO Molecular Function Annotations 2023
Set type: molecular function
Association: gene-molecular function associations from curated gene annotations
Measurement: association by literature curation

Catalysis of the endonucleolytic cleavage of RNA, removing 5' extra nucleotides from tRNA precursor. (Gene Ontology, GO_0004526)

Genes (11):
- POP1 (POP1 ribonuclease P/MRP subunit)
- POP4 (POP4 ribonuclease P/MRP subunit)
- POP5 (POP5 ribonuclease P/MRP subunit)
- POP7 (POP7 ribonuclease P/MRP subunit)
- PRORP (protein only RNase P catalytic subunit)
- RPP14 (ribonuclease P/MRP subunit p14)
- RPP21 (ribonuclease P subunit p21)
- RPP25 (ribonuclease P/MRP subunit p25)
- RPP30 (ribonuclease P/MRP subunit p30)
- RPP38 (ribonuclease P/MRP subunit p38)
- RPP40 (ribonuclease P/MRP subunit p40)

Link: http://amigo.geneontology.org/amigo/term/GO:0004526
